Gene list: Facial diplegia
Species: Homo sapiens
Database: Enrichr library DisGeNET
Set type: genes associated with a disease
Resource: https://www.disgenet.org

Genes (13):
ABCA1, ADCY6, CNTNAP1, DMPK, MTRFR, SLC12A6, SLC52A3, SOST, SUCLA2, TK2, TPM2, TPM3, YME1L1
